Organism: Caenorhabditis elegans
Source: Gene Ontology annotations
Aspect: molecular function
Evidence codes: IBA biological aspect of ancestor; IEA electronic annotation

Genes annotated directly (1):
- F46F11.1: enables, IBA; IEA

Genes annotated directly: enables, IBA (4):
- Y22D7AR.6 (Kinase)
- F30A10.3 (Kinase)
- lfe-2 (Inositol-trisphosphate 3-kinase homolog)
- T20F7.3 (Kinase)

GO term: inositol hexakisphosphate kinase activity
Catalysis of the reaction: ATP + 1D-myo-inositol hexakisphosphate = ADP + diphospho-1D-myo-inositol-pentakisphosphate. The isomeric configuration of diphospho-1D-myo-inositol-pentakisphosphate (PP-IP5) is unknown.
Identifier: GO:0000828
Synonyms: IP6 kinase
Parent terms: is a phosphotransferase activity, phosphate group as acceptor; is a inositol phosphate kinase activity
Child terms with annotated genes: inositol hexakisphosphate 5-kinase activity (1); inositol hexakisphosphate 1-kinase activity (1)
